Relations of Homo sapiens COPS3 in curated interaction databases, through Pathway Commons

COPS3 interacts with A2M (IntAct) [PMID 32814053]; ABRAXAS2 (IntAct) [PMID 19214193]; ADNP (BioGRID) [PMID 35831314]; AGR2 (BioGRID) [PMID 30575818]; AHCY (IntAct) [PMID 28877994]; AHCYL1 (BioGRID) [PMID 35831314]; AMBRA1 (BioGRID) [PMID 30166453]; AMPD2 (BioGRID) [PMID 35831314]; ANKRD39 (BioGRID) [PMID 33961781]; AP5S1 (BioGRID) [PMID 33961781]; APBB3 (IntAct/BioGRID) [PMID 28514442, 33961781]; APEX1 (BioGRID) [PMID 28986522]; APPBP2 (IntAct/BioGRID) [PMID 26186194, 28514442, 33961781]; ARAF (BIND/IntAct/BioGRID/HPRD) [PMID 12620389]; ARF4 (IntAct/BioGRID) [PMID 32296183]; ARID4B (BioGRID) [PMID 35831314]; ASB6 (BioGRID) [PMID 33961781]; ASPA (IntAct) [PMID 32814053]; ATP5F1A (BioGRID) [PMID 35831314]; ATXN10 (IntAct) [PMID 32814053]; BABAM1 (IntAct) [PMID 19214193]; BAP1 (BioGRID) [PMID 35446349]; BASP1 (BioGRID) [PMID 35831314]; BECN1 (BioGRID) [PMID 29970115]; BICD2 (BioGRID) [PMID 33961781].
COPS3 interacts with BIRC3 (BioGRID) [PMID 30948266]; BSCL2 (IntAct) [PMID 32814053]; BTBD1 (IntAct/BioGRID) [PMID 19295130, 26186194, 28514442, 33961781]; BTBD2 (IntAct/BioGRID) [PMID 19295130, 26186194, 28514442, 33961781]; BZW1 (BioGRID) [PMID 35831314]; C17orf75 (IntAct/BioGRID) [PMID 32296183]; CAPZB (BioGRID) [PMID 35271311]; CCNF (BioGRID) [PMID 36114006]; CCT5 (IntAct) [PMID 32814053]; CEBPE (BioGRID) [PMID 15588942]; CENPJ (IntAct/BioGRID) [PMID 26638075]; CHUK (BioGRID) [PMID 23636414]; CIC (BioGRID) [PMID 29844126]; COP1 (BioGRID) [PMID 19295130]; COPS2 (IntAct/DIP/BioGRID/HPRD) [PMID 9535219, 10903862, 11285227, 11337588, 11967155, 16036220 and 18 more]; COPS4 (BIND/IntAct/DIP/BioGRID/HPRD) [PMID 9535219, 11285227, 11337588, 12615944, 16036220, 19214193 and 13 more]; COPS5 (IntAct/DIP/BioGRID/HPRD) [PMID 9535219, 11285227, 11337588, 16036220, 16624822, 18850735 and 17 more]; COPS6 (BIND/IntAct/DIP/BioGRID/HPRD) [PMID 9535219, 11285227, 11337588, 12615944, 16036220, 19214193 and 15 more]; COPS7A (IntAct/DIP/BioGRID/HPRD) [PMID 9535219, 11285227, 11337588, 16036220, 19214193, 19295130 and 13 more]; COPS7B (IntAct/DIP/BioGRID) [PMID 19295130, 20399188, 22939629, 24981860, 26186194, 27833851 and 4 more]; COPS8 (BIND/IntAct/DIP/BioGRID/HPRD) [PMID 9535219, 9707402, 11285227, 11337588, 12615944, 16036220 and 19 more]; COPS9 (IntAct/BioGRID) [PMID 26186194, 26456823, 28514442, 32034103, 33961781]; CRBN (IntAct/DIP/BioGRID) [PMID 19295130, 24292625, 27029275]; CSNK2A1 (BioGRID) [PMID 12628923]; CSNK2B (BioGRID) [PMID 12628923].
COPS3 interacts with CTNNB1 (BioGRID) [PMID 19576224]; CTTN (IntAct) [PMID 28877994]; CUL1 (IntAct/BioGRID) [PMID 16036220, 19295130, 21145461, 29103612]; CUL2 (IntAct/BioGRID) [PMID 16036220, 19295130, 21145461, 26186194, 28514442, 33961781]; CUL3 (IntAct/DIP/BioGRID) [PMID 16036220, 19295130, 21145461, 27029275, 28514442, 33961781 and 3 more]; CUL4A (IntAct/DIP/BioGRID/HPRD) [PMID 11337588, 16036220, 16964240, 17079684, 18606781, 19295130 and 7 more]; CUL4B (IntAct/BioGRID) [PMID 16036220, 19295130, 21145461, 22863883, 23238014, 24981860 and 5 more]; CUL5 (IntAct/BioGRID/HPRD) [PMID 11337588, 19295130, 21145461, 31253590]; DBH (IntAct) [PMID 32814053]; DCAF1 (BioGRID) [PMID 17609381, 18606781, 19295130, 33355139, 35831314]; DCAF11 (IntAct/BioGRID) [PMID 19295130, 26186194, 28514442, 33961781]; DCAF4 (IntAct/BioGRID) [PMID 26186194, 28514442, 33961781]; DCAF4L2 (BioGRID) [PMID 27158335]; DCAF6 (BioGRID) [PMID 33961781]; DCAF8 (BioGRID) [PMID 19295130]; DCTN1 (IntAct) [PMID 32814053]; DCUN1D1 (IntAct/BioGRID) [PMID 21145461, 30587576]; DDA1 (BioGRID) [PMID 17452440, 19295130]; DDB1 (IntAct/DIP/BioGRID) [PMID 10777491, 16036220, 16949367, 16964240, 19214193, 19295130 and 5 more]; DDB2 (IntAct/BioGRID) [PMID 12732143, 16260596, 19295130, 26496610, 33961781, 35831314]; DDIT3 (BioGRID) [PMID 23213463]; DENR (BioGRID) [PMID 33961781]; DET1 (IntAct/BioGRID) [PMID 28514442, 33961781]; DNAJA1 (BioGRID) [PMID 35831314]; DOCK7 (BioGRID) [PMID 35831314].
COPS3 interacts with DPF2 (BioGRID) [PMID 28533407]; DR1 (BioGRID) [PMID 26344197]; DTL (BioGRID) [PMID 16861906, 19295130]; DYNLL1 (BioGRID) [PMID 35831314]; E2F1 (BIND) [PMID 12808131]; EEF1G (BioGRID) [PMID 35831314]; EFTUD2 (BioGRID) [PMID 35831314]; ELAVL4 (IntAct) [PMID 32814053]; ELOB (BioGRID) [PMID 19295130, 31253590]; ELOC (BioGRID) [PMID 19295130]; EML4 (BioGRID) [PMID 35831314]; EPB41L1 (BioGRID) [PMID 22863883]; EPB41L2 (BioGRID) [PMID 35831314]; ERCC6 (BioGRID) [PMID 22032989, 26030138]; ERCC8 (IntAct/BioGRID) [PMID 12732143, 19295130, 29531219, 32814053, 33961781, 34581821]; ESR2 (BioGRID) [PMID 29509190]; EWSR1 (BioGRID) [PMID 24999758]; FBXL14 (IntAct/BioGRID) [PMID 28514442, 33961781]; FBXL5 (IntAct/BioGRID) [PMID 28514442, 33961781]; FBXO17 (BioGRID) [PMID 19295130, 33961781]; FBXO32 (BioGRID) [PMID 33462405]; FBXO42 (BioGRID) [PMID 36129980]; FBXO6 (IntAct/BioGRID) [PMID 22268729, 30833792]; FBXO7 (IntAct/BioGRID) [PMID 28514442, 33961781]; FBXW4 (BioGRID) [PMID 23658844].
COPS3 interacts with FEM1B (IntAct/BioGRID) [PMID 26186194, 28514442, 33961781]; FLAD1 (IntAct/BioGRID) [PMID 32296183]; FNBP1 (BioGRID) [PMID 35831314]; FRS3 (IntAct/BioGRID) [PMID 32296183]; GAPDH (IntAct) [PMID 24421388]; GARS1 (IntAct) [PMID 32814053]; GLE1 (IntAct) [PMID 32814053]; GOLGA3 (BioGRID) [PMID 35831314]; GOLGA8G (BioGRID) [PMID 33961781]; GPS1 (IntAct/DIP/BioGRID/HPRD) [PMID 9535219, 10903862, 11114242, 11285227, 11337588, 16036220 and 15 more]; GRB2 (BioGRID) [PMID 35831314]; GRN (IntAct) [PMID 32814053]; HADHA (BioGRID) [PMID 35831314]; HBB (IntAct/BioGRID) [PMID 26186194, 28514442, 33961781]; HDAC1 (BioGRID) [PMID 35831314]; HEXB (IntAct) [PMID 32814053]; HLA-B (IntAct) [PMID 17353931]; HNRNPC (BioGRID) [PMID 35831314]; HOXD10 (IntAct) [PMID 32814053]; HSP90AA1 (BioGRID) [PMID 16036220]; HSP90AB1 (BioGRID) [PMID 35831314]; HSPA12A (BioGRID) [PMID 33961781]; HSPA1L (BioGRID) [PMID 35831314]; HSPA5 (BioGRID) [PMID 35831314]; HSPA6 (BioGRID) [PMID 35831314].
COPS3 interacts with HSPA8 (BioGRID) [PMID 32687490]; HSPB1 (IntAct) [PMID 32814053]; HTT (IntAct/BioGRID) [PMID 25959826, 32814053]; HUWE1 (IntAct/BioGRID) [PMID 19214193, 35831314]; IBTK (BioGRID) [PMID 25882842]; IKBKB (BioGRID) [PMID 19656241, 23636414]; IKBKG (IntAct/BioGRID/HPRD) [PMID 11418127]; IL1RN (BioGRID) [PMID 15749898]; INSIG1 (BioGRID) [PMID 32322062]; INSIG2 (BioGRID) [PMID 32322062]; IRF2 (IntAct/BioGRID) [PMID 30833792]; IRF5 (BioGRID) [PMID 29339435]; ITGB2 (IntAct/HPRD) [PMID 10766246]; JUN (IntAct) [PMID 25609649]; KDM1A (BioGRID) [PMID 35831314]; KIF21A (BioGRID) [PMID 35831314]; KIFBP (BioGRID) [PMID 35831314]; KLHDC3 (BioGRID) [PMID 33961781]; KLHL10 (IntAct/BioGRID) [PMID 28514442, 33961781]; KLHL12 (IntAct) [PMID 30190310]; KLHL13 (IntAct) [PMID 21145461]; KLHL15 (BioGRID) [PMID 26186194, 33961781]; KLHL18 (BioGRID) [PMID 19295130, 33961781]; KLHL42 (BioGRID) [PMID 19295130]; KLHL8 (BioGRID) [PMID 33961781].
COPS3 interacts with KPNA3 (BioGRID) [PMID 35831314]; KPNA4 (BioGRID) [PMID 35831314]; KPNA6 (BioGRID) [PMID 35831314]; KRT80 (IntAct/BioGRID) [PMID 32296183]; LCA5 (IntAct/BioGRID) [PMID 26638075]; LMNA (IntAct/BioGRID) [PMID 32344865, 32814053]; LRR1 (IntAct/BioGRID) [PMID 19295130, 26186194, 28514442, 33961781]; LRRC14 (BioGRID) [PMID 19295130, 33961781]; LRRK2 (IntAct) [PMID 31046837]; MAFB (BioGRID) [PMID 31822558]; MAP1B (BioGRID) [PMID 35831314]; MAP1LC3A (BioGRID) [PMID 29970115]; MAP3K7 (BioGRID) [PMID 24981860]; MAPT (IntAct) [PMID 35063084]; MAX (BIND) [PMID 12808131]; MCPH1 (BioGRID) [PMID 29150431]; MECP2 (IntAct) [PMID 32814053]; MLF1 (BIND/BioGRID/HPRD) [PMID 15861129]; MOB3C (BioGRID) [PMID 37536630]; MST1R (IntAct/BioGRID) [PMID 35384245]; MYC (BIND/BioGRID) [PMID 12808131, 29467282]; MYH9 (BioGRID) [PMID 35831314]; NABP1 (IntAct/BioGRID) [PMID 32296183]; NAPA (IntAct) [PMID 28877994]; NAPG (IntAct) [PMID 28877994].
COPS3 interacts with NCKIPSD (IntAct/BioGRID) [PMID 35016035, 35831314]; NDUFV2 (IntAct) [PMID 32814053]; NEDD8 (IntAct/DIP/BioGRID) [PMID 16503656, 21145461, 27029275]; NEURL4 (IntAct) [PMID 29426014]; NF2 (IntAct) [PMID 32814053]; NFKBIA (BioGRID) [PMID 23818606]; NHERF2 (BioGRID) [PMID 33961781]; NOS3 (IntAct) [PMID 32814053]; NT5C2 (BioGRID) [PMID 35831314]; NTRK1 (BioGRID) [PMID 25921289]; PAAF1 (IntAct) [PMID 19214193]; PANK2 (IntAct) [PMID 32814053]; PBRM1 (BioGRID) [PMID 26344197]; PCNA (BioGRID) [PMID 35831314]; PEX1 (IntAct) [PMID 32814053]; PEX26 (IntAct) [PMID 32814053]; PHAX (BioGRID) [PMID 35831314]; PHGDH (IntAct) [PMID 28877994]; PHIP (BioGRID) [PMID 29089422]; PHYH (IntAct/BioGRID) [PMID 17353931, 32814053]; PLCG1 (BioGRID) [PMID 35831314]; PLEKHA4 (BioGRID) [PMID 31091453]; PLEKHA7 (IntAct) [PMID 28877994]; POLR2A (BioGRID) [PMID 35831314]; POTEF (BioGRID) [PMID 33961781].
COPS3 interacts with PPP1R12A (BioGRID) [PMID 35831314]; PPP1R9B (BioGRID) [PMID 33961781]; PPP6R3 (BioGRID) [PMID 35831314]; PRAME (BioGRID) [PMID 33961781]; PRKN (IntAct/BioGRID) [PMID 32814053, 35256949]; PRPH (IntAct) [PMID 32814053]; PRXL2B (IntAct/BioGRID) [PMID 32296183]; PSMA7 (IntAct) [PMID 19214193]; PSMC1 (IntAct) [PMID 19214193]; PSMC2 (IntAct) [PMID 19214193]; PSMC3 (IntAct) [PMID 19214193]; PSMC4 (IntAct) [PMID 19214193]; PSMC5 (IntAct) [PMID 19214193]; PSMD1 (IntAct) [PMID 19214193]; PSMD10 (IntAct) [PMID 19214193]; PSMD11 (IntAct/BioGRID) [PMID 19214193, 26344197]; PSMD12 (IntAct) [PMID 19214193]; PSMD14 (IntAct) [PMID 19214193]; PSMD2 (IntAct) [PMID 19214193]; PSMD3 (IntAct) [PMID 19214193]; PSMD5 (IntAct) [PMID 19214193]; PSMD6 (IntAct) [PMID 19214193]; PSMD7 (IntAct) [PMID 19214193]; PTGS2 (BioGRID) [PMID 17429597]; RAB7A (IntAct) [PMID 32814053].
COPS3 interacts with RAF1 (BIND/IntAct/BioGRID/HPRD) [PMID 12620389, 29970115]; RALY (BioGRID) [PMID 35831314]; RBM25 (BioGRID) [PMID 35831314]; RBX1 (IntAct/DIP/BioGRID) [PMID 19295130, 27029275, 30349055, 35831314]; RECQL4 (BioGRID) [PMID 29229926]; RNF11 (IntAct) [PMID 32814053]; RNF20 (IntAct) [PMID 19214193]; RO60 (BioGRID) [PMID 35831314]; RPN1 (IntAct) [PMID 28877994]; RPRD1B (IntAct) [PMID 28877994]; RPS19 (BioGRID) [PMID 35831314]; RPS3A (BioGRID) [PMID 35831314]; RPSA (IntAct) [PMID 28877994]; RRBP1 (IntAct) [PMID 28877994]; RSPRY1 (IntAct) [PMID 28877994]; RUVBL1 (BioGRID) [PMID 35831314]; SAFB (IntAct) [PMID 28877994]; SDC4 (IntAct) [PMID 28877994]; SEC13 (IntAct) [PMID 28877994]; SEC23A (IntAct) [PMID 28877994]; SEC23B (IntAct) [PMID 28877994]; SEC24C (IntAct) [PMID 28877994]; SEH1L (IntAct) [PMID 28877994]; SEMA7A (IntAct) [PMID 28877994]; SEPHS1 (IntAct) [PMID 28877994].
COPS3 interacts with SEPTIN2 (IntAct) [PMID 28877994]; SEPTIN7 (IntAct) [PMID 28877994]; SERPINH1 (IntAct) [PMID 28877994]; SET (IntAct) [PMID 28877994]; SETD1A (IntAct) [PMID 28877994]; SF1 (IntAct) [PMID 28877994]; SF3A3 (BioGRID) [PMID 26344197]; SFPQ (IntAct) [PMID 28877994]; SGF29 (IntAct) [PMID 28877994]; SGTA (IntAct) [PMID 28877994]; SH3GL1 (IntAct) [PMID 28877994]; SH3KBP1 (IntAct) [PMID 28877994]; SHKBP1 (IntAct) [PMID 28877994]; SIPA1L3 (IntAct) [PMID 28877994]; SKP1 (BioGRID) [PMID 19295130]; SLBP (IntAct) [PMID 28877994]; SMARCA5 (BioGRID) [PMID 26344197, 35831314]; SMARCC1 (BioGRID) [PMID 35831314]; SMN1 (IntAct) [PMID 28877994]; SMN2 (IntAct) [PMID 28877994]; SMTN (IntAct) [PMID 28877994]; SNCA (IntAct) [PMID 32814053]; SNCB (IntAct) [PMID 32814053]; SNRNP200 (BioGRID) [PMID 35831314]; SNRNP70 (IntAct) [PMID 28877994].
COPS3 interacts with SNW1 (IntAct/BioGRID) [PMID 20467437, 28877994]; SNX9 (IntAct) [PMID 28877994]; SOCS2 (BioGRID) [PMID 28883622]; SORBS1 (IntAct) [PMID 28877994]; SORBS2 (IntAct) [PMID 28877994]; SOS1 (IntAct/BioGRID) [PMID 30631038]; SOX2 (IntAct/BioGRID) [PMID 23667531]; SPECC1L (BioGRID) [PMID 33961781]; SPINT1 (IntAct) [PMID 28877994]; SPOP (IntAct/DIP) [PMID 27029275]; SPTAN1 (IntAct) [PMID 28877994]; SPTBN1 (IntAct) [PMID 28877994]; SQSTM1 (IntAct) [PMID 28877994]; SRC (IntAct) [PMID 28877994]; SRP14 (BioGRID) [PMID 26186194]; SRRM2 (IntAct) [PMID 28877994]; SRRT (IntAct) [PMID 28877994]; SRSF2 (BioGRID) [PMID 35831314]; SSR1 (IntAct) [PMID 28877994]; STK11 (IntAct/BioGRID) [PMID 25852190, 32707033, 33961781, 34591612]; STOML2 (IntAct) [PMID 28877994]; STON2 (IntAct) [PMID 28877994]; SWSAP1 (IntAct) [PMID 31665741]; SYT2 (BioGRID) [PMID 33961781]; TAF1 (BIND) [PMID 12808131].
COPS3 interacts with TIFAB (IntAct) [PMID 32101751]; TNFSF13B (IntAct/BioGRID) [PMID 30833792]; TNPO1 (BioGRID) [PMID 35831314]; TNPO2 (BioGRID) [PMID 35831314]; TOR1A (IntAct) [PMID 32814053]; TOR1AIP2 (BioGRID) [PMID 19295130]; TP53 (BioGRID/HPRD) [PMID 11285227, 35831314]; TPT1 (BioGRID) [PMID 28846114]; TRIM67 (BioGRID) [PMID 36215168]; TSR1 (BioGRID) [PMID 35831314]; TTBK2 (IntAct) [PMID 32814053]; TTR (IntAct) [PMID 32814053]; TUBA1B (BioGRID) [PMID 35831314]; TUBB3 (BioGRID) [PMID 35831314]; TUBB4B (BioGRID) [PMID 35831314]; TULP3 (BioGRID) [PMID 33187986]; UBE2M (BioGRID) [PMID 28581483, 33961781]; UBE2O (BioGRID) [PMID 36273042]; UCHL1 (IntAct) [PMID 32814053]; UFL1 (BioGRID) [PMID 32807901]; UNK (BioGRID) [PMID 25737280]; USP15 (BioGRID) [PMID 35831314]; USP9X (BioGRID) [PMID 35831314]; USP9Y (IntAct) [PMID 19214193]; UTS2 (HPRD) [PMID 12508107].
COPS3 interacts with VARS1 (BioGRID) [PMID 35831314]; VCP (BioGRID) [PMID 23383273, 35831314]; VIRMA (BioGRID) [PMID 29507755]; WDR6 (BioGRID) [PMID 35831314]; WDTC1 (BioGRID) [PMID 33961781]; WRAP73 (IntAct/BioGRID) [PMID 17353931]; YARS1 (IntAct) [PMID 32814053]; ZRANB1 (BioGRID) [PMID 35944360].
COPS3 is affected by zinc(2+) (IntAct) [PMID 14681455].
COPS3 is in a complex with COPS2 (IntAct/CORUM) [PMID 9535219, 11285227, 12732143, 14681455]; COPS4 (IntAct/CORUM) [PMID 9535219, 11285227, 12732143, 14681455]; COPS5 (IntAct/CORUM) [PMID 9535219, 11285227, 12732143, 14681455]; COPS6 (IntAct/CORUM) [PMID 9535219, 11285227, 12732143, 14681455]; COPS7A (IntAct/CORUM) [PMID 9535219, 11285227, 12732143, 14681455]; COPS7B (IntAct) [PMID 14681455]; COPS8 (IntAct/CORUM) [PMID 9535219, 11285227, 12732143, 14681455]; CUL4A (CORUM) [PMID 12732143]; DDB1 (CORUM) [PMID 12732143]; DDB2 (CORUM) [PMID 12732143]; ERCC8 (CORUM) [PMID 12732143]; GPS1 (IntAct/CORUM) [PMID 9535219, 11285227, 12732143, 14681455]; POLR2A (CORUM) [PMID 12732143]; RBX1 (CORUM) [PMID 12732143]; TP53 (CORUM) [PMID 11285227].